Set: G13 Signaling Pathway(Homo sapiens)
Species: Homo sapiens
Database: Harmonizome dataset WikiPathways Pathways 2014
Link: http://www.wikipathways.org/instance/WP524_r72112
Set type: pathway

Genes (41):
PIK3CB, SH3RF1, ARHGDIG, WAS, RPS6KB1, ROCK1, PFN1, CDC42, PIK3CA, CFL2, MIR1178, CIT, PKN1, PPP1CB, GNA13, ROCK2, CALM3, MYBPH, IQGAP2, RTKN, RAC1, MAPK10, PIK3CD, CYFIP1, ARHGEF1,
PAK3, ARHGDIB, CALM2, MAP3K4, TNK2, WASL, RHOA, RHPN2, CFL1, PIP4K2A, IQGAP1, DIAPH1, LIMK1, CALM1, MYL1, PIK3R2
